Organism: Homo sapiens
Source: Harmonizome dataset Roadmap Epigenomics Histone Modification Site Profiles
Set type: histone modification site profile
Association: gene-histone modification site profile associations by modification of histone near gene in cell or tissue
Measurement: histone DNA-binding by ChIP-seq

Genes (209):
GRIN1, TFAP2A, HAND1, NOS3, MRGPRD, ZNF663P, SIRPB2, LRIF1, GSC2, SNORD115-20, CSF2RA, MIR127, SLC6A7, KRTAP6-1, ZIC3, MIR888, C2CD4D, POM121L12, ZNF415, EPHX2, LOC401463, SPRR2F, SNORA70C, DRD5, SLC6A5,
GPR158, SIRPB1, LOC401320, MIR1179, NLRP11, RASL11B, TOX2, AVPR1A, BAAT, LOC90246, ART1, MIR3690, GHSR, ELAVL4, TNK1, AKR1D1, HLF, PRDM9, CTSG, DCC, DMRT2, LCE6A, MIR4436A, NR2E1, CYP2E1,
SIGLECL1, SDR42E1, ACTRT2, PRSS38, PCDHB3, FLG2, SPRR2E, H2AC2P, ADRA1A, POMC, MIR520D, SERPINA12, LOC100190940, GJB6, C10orf53, CD1E, POU4F3, XYLT1, NKX2-6, IL36G, TSG1, GPR26, PCDHB8, UCN, ROCK1P1,
CYP19A1, PCDHA13, LHX9, GABRG3, LOC400685, PIGR, SNORD116-5, LOC285593, UGT1A4, PRDM14, ROBO3, DEFB128, KCNV1, SNORA11B, LINC00221, MIR323B, OR3A4P, PSG4, POM121L2, TMEM200C, OR10H3, RAB37, TRIM4, OR8U8, GIMAP4,
EMX2, LOC650226, SPMIP5, ZNF117, PCP4L1, OR4C6, PCSK1, MKRN9P, MIR4697, MYO5B, KRTAP11-1, LPA, SNORA70G, LOC284661, SNORD64, LY86, LYPD5, SYT13, CWH43, SELENOV, PRAMEF1, FEZF2, OR4K14, PDE8B, KLHL35,
MAP7D2, DGKG, OR9G9, LINC01559, OR2T4, FOXF2, CIART, REEP1, SPACA7, KCNA3, CXCL14, CCNA1, HOXD3, NCAN, SPHKAP, PCDHGB8P, ARHGAP39, KY, STMN2, ZFR2, MIR4291, DRC11, SERPINA10, PLAC4, SNORD115-15,
OR4K17, MIR520G, C3P1, CADPS, VSTM1, LOC285484, PCDHGB5, LTF, MAP6, CYP4F3, SNORD115-21, MIR4533, ESYT3, PSG9, ZNF717, ZNF702P, MIR433, LINC00485, ADAMTS17, JAKMIP1, KRTAP6-3, GLDN, SLFN12L, FOXB2, CYP4F8,
IL36B, TRAK1, ACSM4, ZFP3, PIP, KRTAP24-1, OR8U1, FUNDC2P2, KIAA1217, MRAP2, OR5J2, ZNF876P, ELFN1, CDX2, HEYL, LMX1A, PWAR5, TNFRSF8, FAAH, TBC1D30, MIR548D2, LOC100500773, CYP4F12, MIR124-1, PCDHA1,
TFCP2, OR9G1, MYO1H, DEFB121, LOC442028, PRAMEF12, ECRG4, GSX1, SSTR1

Set: H3K9me3_H1 Derived Mesenchymal Stem Cells
